# positive regulation of sclerotome development

Organism: Rattus norvegicus
Source: Gene Ontology annotations
Aspect: biological process
Evidence codes: ISO sequence orthology

Any process that increases the rate, frequency, or extent of the progression of the sclerotome over time, from its initial formation to the mature structure. The sclerotome is the portion of the somite that will give rise to a vertebra.

Genes annotated directly (1):
- Shh (sonic hedgehog signaling molecule): involved in, ISO

Identifier: GO:0061189
Parent terms: is a positive regulation of developmental process; is a regulation of sclerotome development
Regulates: positively regulates sclerotome development
